vesicle transport along actin filament
Schizosaccharomyces pombe, Gene Ontology annotations

Movement of a vesicle along an actin filament, mediated by motor proteins.

Identifier: GO:0030050
Parent terms: is a actin filament-based movement; is a actin filament-based transport; is a vesicle cytoskeletal trafficking
Aspect: biological process
Evidence codes: IMP mutant phenotype

Genes annotated directly (1):
- myo52 (myosin type V): involved in, IMP PMID:21652630
